Organism: Homo sapiens
Source: ChEA3 tissue library, brain
Content: genes co-expressed with the factor in samples of this tissue

Co-expressed genes (300):
FAM228B, MYLK3, ATXN3, RP11-536C10.3, RASEF, KIAA1328, ODF2L, CCDC144A, CDH12, ADAMTSL3, RP11-775A1.2, ACOT11, TMEM212, NOPCHAP1, AHI1, CYP3A5, KLRD1, FBXO15, CCDC144BP, FAM241A, DMD, NRG3, XAF1, SULT1B1, KYNU,
CCNL2P1, SHISA9, PNISR, AKR1B15, ERC2, ANKRD36B, MTUS2, DLGAP2, ADAM32, ABCA9, FSIP2, SPATA6L, RPAP2, ZC3H11D, HACD4, AL023806.1, ARHGAP15, CSPG4P12, SLC2A11, RP11-443F16.1, RP11-749H20.3, ANKRD36, FRK, CSPP1, SZT2,
FBXL2, FMN1, PLEKHA5, CFAP69, PEAK1, RNPC3, RP1-130L23.1, MIPOL1, ANKRD20A3P, B4GALNT2, PGM5P2, COL6A5, ATP9B, HLA-DQA1, KALRN, AL596220.1, TRIM4, WDPCP, PCLO, SLC22A24, TMEM45A, ABCA5, DMAC1P1, PCDHA4, SCN3A,
ANKRD30B, TBC1D8B, CCDC125, XKRYP1, XKRYP2, KPNA5, FAM153B, DNM1P51, ACSM2A, CACNA1C, RP11-726G23.12, PCDHA9, TAC4, TPH2, RP5-926E3.1, GADL1, TTN, GPS2P2, MACROD2, FAM153CP, CATSPER2, ZNF471, MPV17L, BDP1, FLRT2,
ABO, NPIPB5, FAM153A, AC008072.1, RP11-1305N21.3, WTIP, KCNV1, RP11-452D2.2, USP17L7, CCDC30, REL, GRM7, SHPRH, KCNB1, BAZ2B, MAGI2, CFLAR, TIGD1, INTU, BLOC1S6, ZNF638, CCDC144CP, ANKRD36C, C4BPB, HTN1,
RP11-927P21.8, SIAE, GALR1, XKR4, PDZD9, RABGAP1L, FCRL5, ANO7L1, ABCA6, TRMT44, TOGARAM2, TRAPPC3L, ANKRD20A19P, CCDC180, RP11-701H24.9, HECW1, CYP46A1, STK3, CYSLTR1, RP11-216M21.1, PSG3, TCAF2, OPRD1, CCDC171, CYB5R4,
ANKLE1, CCL28, GCC2, CSMD1, AC024560.3, AP000769.1, CACNG8, ASTN2, ZDHHC11B, NECTIN4-AS1, ZNF37BP, ANKRD20A5P, RP11-10G15.4, CLN5, PCNT, ERVW-1, HTR1F, RP11-568K15.1, RDH16, BMS1P1, IMPDH1P11, OLA1P3, NEDD4, RSRP1, DGKA,
GSTO2, RGPD5, IGFL4, UNC80, SFT2D2, CDH9, SEPTIN7P2, SOD2, SPTLC3, RP11-556G22.1, AMN1, FMO5, RUNX1T1, SLC22A8, CHD5, MAP1B, USP17L2, ANKRD26P3, EPPIN, PKD1L2, TMEM182, DPY19L2P1, DAAM1, R3HDM2, ZBBX,
UNC79, SLC30A2, LINGO2, CAPS2, KCNE4, PARP15, AK3P2, CCDC57, MLIP, IYD, RP13-36G14.3, PGBD4, GOLGA8B, SLC38A6, MTATP6P19, KIF3A, RGPD6, R3HDM1, TCERG1L, RP11-484L7.2, SLC44A5, HYDIN2, ZSCAN30, ONECUT2, PPFIA2,
RP11-12A20.7, GOLGA8A, KSR2, CCDC88A, CELA3B, HSD17B2, ANKRD20A1, CFAP54, ANKRD30BL, USP17L11, ZNF470, SBF1P1, SYN3, UBN2, AC026369.1, LST1, ASB3, KNOP1P4, RP11-441M10.1, BMS1P17, MORC4, FTO, USP17L24, USP17L25, USP17L26,
RPL12P20, COL24A1, TAOK3, ZNF37A, DENND3, AC005077.8, CREBRF, BCAS3, CHRM3, OPRM1, MAB21L3, CCPG1, NAV3, PSG6, CCDC122, KCNIP4, SLC24A4, SLC16A7, TBC1D32, GOLGB1, RP1-76C18.1, ANKRD36BP2, ZNF774, C4orf50, CIT,
MTND6P6, SCML4, ANKRD18CP, CACNA1B, SPINK9, HACE1, MECOM, MCF2L2, POTEC, STEAP2, AP3B2, FSTL4, MFAP1P1, POLR2J3, TNRC18P1, TBC1D8, LRRK1, HTRA4, TPTEP1, CD1E, ANKRD20A4P, ANKRD12, ABHD12B, TNNT2, LHFPL5

Transcription factor: POU6F2 (POU class 6 homeobox 2)
